Gene set: vinculin binding
Species: Homo sapiens
Database: Harmonizome dataset GO Molecular Function Annotations 2025
Description: Interacting selectively and non-covalently with vinculin, a protein found in muscle, fibroblasts, and epithelial cells that binds actin and appears to mediate attachment of actin filaments to integral proteins of the plasma membrane. (Gene Ontology, GO_0017166)
Link: http://amigo.geneontology.org/amigo/term/GO:0017166
Set type: molecular function
Association: gene-molecular function associations from curated gene annotations
Measurement: association by literature curation

Genes (11):
- ACTN1 (actinin alpha 1)
- CORO2B (coronin 2B)
- CTNNA1 (catenin alpha 1)
- DAG1 (dystroglycan 1)
- DMD (dystrophin)
- PXDN (peroxidasin)
- RTCB (RNA 2',3'-cyclic phosphate and 5'-OH ligase)
- SORBS3 (sorbin and SH3 domain containing 3)
- SYNM (synemin)
- TLN1 (talin 1)
- UTRN (utrophin)
